Organism: Homo sapiens
Source: miEAA, NPInter mature

microRNAs (10):
- hsa-miR-4500
- hsa-miR-542-3p
- hsa-miR-4458
- hsa-miR-1271-3p
- hsa-miR-140-3p
- hsa-miR-489-3p
- hsa-miR-155-3p
- hsa-miR-335-3p
- hsa-miR-3666
- hsa-miR-454-3p

microRNA set: TTC31
